GO term: homologous recombination
Species: Mus musculus
Database: Gene Ontology annotations
Description: A DNA recombination process that results in the exchange of an equal amount of genetic material between highly homologous DNA molecules.
Identifier: GO:0035825
Synonyms: interchromosomal DNA recombination; interstrand DNA recombination
Parent terms: is a DNA recombination
Child terms with annotated genes: gene conversion (3); reciprocal homologous recombination (64)
Aspect: biological process
Evidence codes: IEA electronic annotation; IMP mutant phenotype; ISO sequence orthology; ISS sequence or structural similarity; NAS non-traceable author statement

Genes annotated directly (13):
- Bard1 (BRCA1 associated RING domain 1): involved in, NAS PMID:22369660; NAS PMID:30657944
- Brca1 (breast cancer 1, early onset): involved in, NAS PMID:22369660; NAS PMID:30657944
- Brip1 (BRCA1 interacting protein C-terminal helicase 1): involved in, NAS PMID:22369660
- Endod1 (endonuclease domain containing 1): acts upstream of or within, IMP PMID:35606358
- Gcna (germ cell nuclear acidic protein): acts upstream of or within, IMP PMID:31839538
- Hdac10 (histone deacetylase 10): involved in, ISS; IEA; ISO
- Mre11a (MRE11A homolog A, double strand break repair nuclease): involved in, NAS PMID:30657944
- Nbn (nibrin): involved in, NAS PMID:30657944
- Prdm9 (PR domain containing 9): involved in, IEA
- Rad50 (RAD50 double strand break repair protein): involved in, NAS PMID:30657944
- Rad54b (RAD54 homolog B (S. cerevisiae)): involved in, IEA; ISO
- Rbbp8 (retinoblastoma binding protein 8, endonuclease): involved in, NAS PMID:30657944
- Topbp1 (topoisomerase (DNA) II binding protein 1): involved in, NAS PMID:22369660

Complexes and other annotated entities (2):
- BRCA1-B complex: involved in, NAS PMID:22369660
- BRCA1-C complex: involved in, NAS PMID:30657944

Further genes annotated to more specific terms (60):
Slx4, Ankle1, Mnd1, Terb2, Majin, Mus81, Cenps, Sycp1, Top2a, Meiob, Fignl1, Rad51c, Cep63, Msh5, Rnf212, Dmc1, Hsf2bp, Top6bl, Brme1, Fancm, Chtf18, Ccnb1ip1, Mlh1, Tex19.1, Ankrd31,
Rnf212b, Fancd2, Tex11, Ube2b, Syce3, Cenpx, Msh4, 4930447C04Rik, Swsap1, Cntd1, Psmc3ip, Ubr2, Shoc1, Morc2b, Sycp3, Rad51, Rad51d, Uchl3, Top2b, Spidr, Rmi1, Firrm, Zcwpw1, Zswim7, Eme2,
1700028K03Rik, Eme1, Rad54l, Spo11, Terb1, Ercc4, Hfm1, Trip13, Mcmdc2, Brca2
